Organism: Homo sapiens
Source: Gene Ontology annotations
Aspect: biological process
Evidence codes: IBA biological aspect of ancestor; IDA direct assay; IEA electronic annotation; IMP mutant phenotype; NAS non-traceable author statement

Genes annotated directly (18):
- BCL2 (BCL2 apoptosis regulator): involved in, IMP (has input TLE5) PMID:15006356
- BCL2L1 (BCL2 like 1): involved in, IMP (has input TLE5) PMID:15006356
- CAV1 (caveolin 1): involved in, IMP PMID:22277751; IEA
- CEACAM5 (CEA cell adhesion molecule 5): involved in, IDA PMID:10910050
- CEACAM6 (CEA cell adhesion molecule 6): involved in, IMP PMID:10910050
- ITGA5 (integrin subunit alpha 5): involved in, IMP (has input PTRH2; has input TLE5) PMID:15006356
- ITGB1 (integrin subunit beta 1): involved in, IMP (has input PTRH2; has input TLE5) PMID:15006356
- MCL1 (MCL1 apoptosis regulator, BCL2 family member): involved in, IMP PMID:22277751
- NOTCH1 (notch receptor 1): involved in, IMP PMID:17984306
- NTRK2 (neurotrophic receptor tyrosine kinase 2): involved in, IEA
- PIK3CA (phosphatidylinositol-4,5-bisphosphate 3-kinase catalytic subunit alpha): involved in, IMP (has input PTK2; has input PTK2; has input SRC) PMID:22402981; NAS PMID:22402981
- PIK3R3 (phosphoinositide-3-kinase regulatory subunit 3): involved in, NAS PMID:22402981
- PTK2 (protein tyrosine kinase 2): involved in, IMP PMID:22402981
- PTRH2 (peptidyl-tRNA hydrolase 2): involved in, IMP (has input PTK2; has input phosphatidylinositol 3-kinase complex; has input AKT1; has input BCL2) PMID:21383007; IBA
- SNAI2 (snail family transcriptional repressor 2): involved in, IMP PMID:17984306
- SRC (SRC proto-oncogene, non-receptor tyrosine kinase): involved in, IMP PMID:22402981
- TLE1 (TLE family member 1, transcriptional corepressor): involved in, IMP (has input TLE5) PMID:15006356; IMP PMID:22952044
- ZNF304 (zinc finger protein 304): involved in, IMP PMID:26081979

Complexes and other annotated entities (1):
- Phosphatidylinositol 3-kinase complex class IA, p110alpha/p55gamma: involved in, NAS PMID:22402981

GO term: negative regulation of anoikis
Any process that stops, prevents or reduces the frequency, rate or extent of anoikis.
Identifier: GO:2000811
Synonyms: negative regulation of detachment induced cell death; negative regulation of suspension induced apoptosis
Parent terms: is a negative regulation of apoptotic process; is a regulation of anoikis
Regulates: negatively regulates anoikis
